GO term: core promoter sequence-specific DNA binding
Species: Rattus norvegicus
Database: Gene Ontology annotations
Description: Binding to a sequence of DNA that is part of a core promoter region. The core promoter is composed of the transcription start site and binding sites for the RNA polymerase and the basal transcription machinery. The transcribed region might be described as a gene, cistron, or operon.
Identifier: GO:0001046
Parent terms: is a transcription cis-regulatory region binding
Child terms with annotated genes: RNA polymerase II core promoter sequence-specific DNA binding (27); RNA polymerase I core promoter sequence-specific DNA binding (9)
Aspect: molecular function
Evidence codes: IBA biological aspect of ancestor; IDA direct assay; IEA electronic annotation; IMP mutant phenotype; ISO sequence orthology; ISS sequence or structural similarity

Genes annotated directly (6):
- Drap1 (Dr1 associated protein 1): enables, IBA
- Isl1 (ISL LIM homeobox 1): enables, IDA PMID:11043578
- Klf10 (KLF transcription factor 10): enables, ISS; ISO
- Nkx2-1 (NK2 homeobox 1): enables, IMP PMID:9425125
- Snapc3 (small nuclear RNA activating complex, polypeptide 3): contributes to, IBA
- Taf4 (TATA-box binding protein associated factor 4): contributes to, IEA; ISO

Genes annotated directly: enables, IEA; ISO (4):
Zbtb17, Ago1, Polr2a, Foxp1

Genes annotated directly: enables, ISO (11):
Ago2 Hdac1 Kcnip3 Mmp12 Myc Npm1 Nr3c1 Tbp Thap11 Tp53 Zfp143

Further genes annotated to more specific terms (33):
Ar, Baz2a, Cebpb, Egr1, Ezh2, Fos, Gbx2, Gtf2a1, Gtf2a1l, Gtf2b, H2az1, H3f3a, H3f3b, H3f3l1, Hmga1, Pax6, Pou2f1, Pparg, Rela, Rest, Rfx7, Rrn3, Ruvbl2, Smarca4, Smarcb1,
Stat1, Stat4, Taf1, Taf1b, Taf1c, Tbpl1, Ubtf, Ubtfl2
